Organism: Drosophila melanogaster
Source: Alliance of Genome Resources disease annotations
Evidence codes: IEA electronic annotation

Associated genes (1):
- CG8891 (uncharacterized protein): implicated via orthology, IEA based on ITPA (Hsa)

Disease: developmental and epileptic encephalopathy 35
A developmental and epileptic encephalopathy characterized by seizure onset in the first months of life, absence of normal development and absence of myelination of early neurological structures that has material basis in homozygous or compound heterozygous mutation in the ITPA gene on chromosome 20p13.
Identifier: DOID:0080458
Synonyms: DEE35; early infantile epileptic encephalopathy 35; EIEE35; ITPA-related encephalopathy
Parent terms: is a early infantile epileptic encephalopathy; is a autosomal recessive disease; is a developmental and epileptic encephalopathy
